# guanosine phosphorylase activity

Organism: Mus musculus
Source: Gene Ontology annotations
Aspect: molecular function
Evidence codes: IDA direct assay; IEA electronic annotation; ISO sequence orthology; ISS sequence or structural similarity

Catalysis of the reaction: guanosine + phosphate = alpha-D-ribose 1-phosphate + guanine.

Genes annotated directly (3):
- Pnp (purine-nucleoside phosphorylase): enables, IDA (part of GMP salvage; has input guanosine) PMID:718989; IEA; ISO
- Lacc1 (laccase domain containing 1): enables, ISS; IEA; ISO
- Pnp2 (purine-nucleoside phosphorylase 2): enables, ISO

Identifier: GO:0047975
Parent terms: is a purine-nucleoside phosphorylase activity
